Organism: Macaca mulatta
Source: Gene Ontology annotations
Aspect: biological process
Evidence codes: IEA electronic annotation; ISS sequence or structural similarity

Genes annotated directly (2):
- SERPINE1 (serpin family E member 1): involved in, IEA
- APOD (apolipoprotein D): involved in, IEA; ISS

GO term: negative regulation of smooth muscle cell-matrix adhesion
Any process that stops, prevents, or reduces the frequency, rate or extent of smooth muscle cell-matrix adhesion.
Identifier: GO:2000098
Parent terms: is a negative regulation of cell-matrix adhesion; is a regulation of smooth muscle cell-matrix adhesion
Regulates: negatively regulates smooth muscle cell-matrix adhesion
